Cell type: Cancer stem cell, Undefined, Acute T Lymphoblastic Leukaemia
Species: Homo sapiens
Database: CellMarker 2.0
Papers: Cancer stem cells: problems for therapy?. The Journal of pathology 2010 (PMID 21125672)
Tissue: Undefined
Condition: Acute T Lymphoblastic Leukaemia

Marker genes (2):
- MPL (MPL proto-oncogene, thrombopoietin receptor): reported as CD110; review (PMID 21125672)
- THY1 (Thy-1 cell surface antigen): reported as CD90; review (PMID 21125672)
